Organism: Caenorhabditis elegans
Source: Alliance of Genome Resources curated wild-type expression

Genes expressed here (28):
- bbs-5 (BBSome complex member bbs-5): (Nematoda Life Stage, in situ reporter) PMID:15137946
- mab-21 (Protein male abnormal 21): (Nematoda Life Stage, in situ reporter) PMID:11500979
- che-13 (Intraflagellar transport protein che-13): (Nematoda Life Stage, in situ reporter) PMID:12651157
- sop-3 (Mediator complex subunit 1;Mediator of RNA polymerase II transcription subunit 1.1): (Nematoda Life Stage, in situ reporter) PMID:11171401
- arl-6 (ADP-ribosylation factor-like protein 6): (Nematoda Life Stage, in situ reporter) PMID:15314642
- unc-17 (Vesicular acetylcholine transporter unc-17): (Nematoda Life Stage, in situ reporter) PMID:26705699
- osm-12 (BBSome complex member bbs-7): (Nematoda Life Stage, in situ reporter) PMID:14520415
- lov-1 (Location of vulva defective 1): (Nematoda Life Stage, in situ reporter) PMID:10517638
- crim-1 (Cysteine-rich motor neuron 1 protein;Cysteine-rich motor neuron 1 protein-like): (Nematoda Life Stage, in situ reporter) PMID:17869238
- mab-20 (Semaphorin-2A): (Nematoda Life Stage, in situ reporter) PMID:10648234
- mab-3 (Protein male abnormal 3): (Nematoda Life Stage, in situ reporter) PMID:11003845
- cho-1 (High-affinity choline transporter 1): (Nematoda Life Stage, in situ reporter) PMID:26705699
- eat-20 (Abnormal pharyngeal pumping eat-20): (Nematoda Life Stage, immunohistochemistry) PMID:10655217
- ceh-13 (Homeobox protein ceh-13): (Nematoda Life Stage, in situ reporter) PMID:12812794
- bbs-2 (BBSome complex member bbs-2): (Nematoda Life Stage, in situ reporter) PMID:14520415
- ida-1 (Receptor-type tyrosine-protein phosphatase-like ida-1): (Nematoda Life Stage, in situ reporter) PMID:11086294
- arl-13 (ADP-ribosylation factor-like protein 13B): (Nematoda Life Stage, in situ reporter) PMID:15314642
- pkd-2 (Polycystin-2): (Nematoda Life Stage, in situ reporter) PMID:11553327; (Nematoda Life Stage, in situ reporter) PMID:10517638; 2 more
- mab-23 (DM domain-containing protein mab-23): (Nematoda Life Stage, in situ reporter) PMID:12231628
- ldb-1 (LIM domain-binding protein 1;LIM interaction domain-containing protein): (Nematoda Life Stage, in situ reporter) PMID:10993673
- osm-5 (Intraflagellar transport protein 88 homolog): (Nematoda Life Stage, immunohistochemistry) PMID:11290289; (Nematoda Life Stage, in situ reporter) PMID:11290289
- unc-130 (Forkhead box protein unc-130): (Nematoda Life Stage, in situ reporter) PMID:11018016
- che-2 (WD_REPEATS_REGION domain-containing protein): (Nematoda Life Stage, in situ reporter) PMID:10518500
- mec-6 (Mechanosensory abnormality protein 6): (Nematoda Life Stage, in situ reporter) PMID:12478294
- bbs-1 (BBSome complex member BBS1): (Nematoda Life Stage, in situ reporter) PMID:14520415
- ins-2 (putative insulin-like peptide beta-type 2): (Nematoda Life Stage, in situ reporter) PMID:11274053
- bbs-8 (Tetratricopeptide repeat protein 8): (Nematoda Life Stage, in situ reporter) PMID:14520415
- dmd-3 (Doublesex- and mab-3-related transcription factor dmd-3): (Nematoda Life Stage, in situ reporter) PMID:18550714

Structure: R4AL
Post-embryonic cell of pedigree V6L.pppapaaa, male sensory rays, neuron, striated rootlet.
Identifier: WBbt:0004030
Synonyms: V6L.pppapaaa
Parent terms: is a post-embryonic cell; is a R4A; part of ray 4 left
